# MP_ABNORMAL_HEART_RIGHT_VENTRICLE_OUTFLOW_TRACT_MORPHOLOGY

Organism: Mus musculus
Source: MSigDB 2026.2.Mm, Mammalian Phenotype Ontology

any structural anomaly of the anteriosuperior, smooth-walled portion of the cavity of the right ventricle, beginning at the supraventricular crest and terminating in the pulmonary trunk

Members (54):
- Trappc9 (trafficking protein particle complex 9)
- Phc1 (polyhomeotic 1)
- Hbegf (heparin-binding EGF-like growth factor)
- Matr3 (matrin 3)
- Zfpm2 (zinc finger protein, multitype 2)
- Ets1 (Ets proto-oncogene 1, transcription factor)
- Cir1
- Fuz (fuzzy planar cell polarity protein)
- Hhex (hematopoietically expressed homeobox)
- Foxc1 (forkhead box C1)
- Brd2 (bromodomain containing 2)
- Tfap2a (transcription factor AP-2, alpha)
- Cxcr4 (C-X-C motif chemokine receptor 4)
- Capza2 (capping actin protein of muscle Z-line subunit alpha 2)
- Actn2 (actinin alpha 2)
- Adam17 (a disintegrin and metallopeptidase domain 17)
- Gata4 (GATA binding protein 4)
- Plce1 (phospholipase C, epsilon 1)
- Wdpcp (WD repeat containing planar cell polarity effector)
- Wrn (Werner syndrome RecQ like helicase)
- Pdlim3 (PDZ and LIM domain 3)
- 4933434E20Rik
- Mospd3 (motile sperm domain containing 3)
- Cplane1 (ciliogenesis and planar polarity effector 1)
- Megf8 (multiple EGF-like-domains 8)
- Adam19 (ADAM metallopeptidase domain 19)
- Sh3pxd2a (SH3 and PX domains 2A)
- Egr2 (early growth response 2)
- Trip11 (thyroid hormone receptor interactor 11)
- Prrc2b (proline-rich coiled-coil 2B)
- Vgll4 (vestigial like family member 4)
- Ntf3 (neurotrophin 3)
- Tcf7l2 (transcription factor 7 like 2, T cell specific, HMG box)
- Efnb2 (ephrin B2)
- Nfatc1 (nuclear factor of activated T cells, cytoplasmic, calcineurin dependent 1)
- Fgfrl1 (fibroblast growth factor receptor-like 1)
- Hoxa3 (homeobox A3)
- H13 (histocompatibility 13)
- Ntrk3 (neurotrophic tyrosine kinase, receptor, type 3)
- Ackr3 (atypical chemokine receptor 3)
- Cc2d2a (coiled-coil and C2 domain containing 2A)
- Dock1 (dedicator of cytokinesis 1)
- D930028M14Rik (RIKEN cDNA D930028M14 gene)
- Tgfb2 (transforming growth factor, beta 2)
- Hectd1 (HECT domain E3 ubiquitin protein ligase 1)
- Gja1 (gap junction protein, alpha 1)
- Myh10 (myosin, heavy polypeptide 10, non-muscle)
- Hey2 (hairy/enhancer-of-split related with YRPW motif 2)
- Galnt1 (polypeptide N-acetylgalactosaminyltransferase 1)
- Ssr2 (signal sequence receptor, beta)
- B9d2 (B9 protein domain 2)
- Smad6 (SMAD family member 6)
- Hspg2 (perlecan (heparan sulfate proteoglycan 2))
- Dnah11 (dynein, axonemal, heavy chain 11)

Exact source: MP:0010428
